Organism: Homo sapiens
Source: Enrichr library GlyGen Glycosylated Proteins 2022
Set type: proteins carrying a glycan
Resource: https://www.glygen.org/

Genes (16):
- PIP (prolactin induced protein)
- BGN (biglycan)
- PTGDS (prostaglandin D2 synthase)
- FMOD (fibromodulin)
- PIGR (polymeric immunoglobulin receptor)
- UMOD (uromodulin)
- SSR1 (signal sequence receptor subunit 1)
- LUM (lumican)
- FBN1 (fibrillin 1)
- CLU (clusterin)
- CD59 (CD59 molecule (CD59 blood group))
- ASPN (asporin)
- LAMP2 (lysosome associated membrane protein 2)
- CSN1S1 (casein alpha s1)
- FN1 (fibronectin 1)
- JCHAIN (joining chain of multimeric IgA and IgM)

Gene list: G02315DX
